# regulation of extrinsic apoptotic signaling pathway

Organism: Homo sapiens
Source: Harmonizome dataset GO Biological Process Annotations 2023
Set type: biological process
Association: gene-biological process associations from curated gene annotations
Measurement: association by literature curation

Any process that modulates the frequency, rate or extent of extrinsic apoptotic signaling pathway. (Gene Ontology, GO_2001236)

Genes (61):
DEPTOR GSTP1 ACVR1 DEDD2 TLR6 TCF7L2 GPER1 TNF BCL2L12 HYAL2 SP100 BIRC6 TNFSF12 BID FGFR1 AKR1B1 AGTR2 MEN1 AGT WWOX TGFBR1 PYCARD TRAF1 RELA PAK2
ZMYND11 PARK7 G0S2 FEM1B ITGAV IGF1 TRAF2 PELI3 BCL2L14 ITGA6 SIAH2 RIPK1 NOL3 CYLD THBS1 BCL10 TNFSF10 CFLAR PML LGALS3 TLR4 IL4 STX4 SRC LTBR
SH3RF1 TMC8 CAV1 ETFA PSME3 BMP4 HTT LTB FADD TNFRSF12A PHIP

Link: http://amigo.geneontology.org/amigo/term/GO_2001236
